Phenotype: normal conjugation frequency
Species: Schizosaccharomyces pombe
Database: PomBase single-locus phenotype annotations
Description: A cell population phenotype in which a normal (i.e. indistinguishable from wild type) proportion of cells in the population undergoes conjugation.
Identifier: FYPO:0003797
Synonyms: normal mating frequency; normal occurrence of conjugation
Parent terms: is a normal phenotype; part of normal mating
Child terms with annotated genes: normal frequency of conjugation with h+ cells (1)

Genes whose perturbation gives this phenotype (24):
- bgs2 (spore wall 1,3-beta-glucan synthase catalytic subunit Bgs2): bgs2::his3 (disruption, Null, microscopy) PMID:11069657
- cdc42 (Rho family GTPase Cdc42): cdc42+ (wild_type, Overexpression, microscopy) PMID:41855172
- cdr2 (serine/threonine protein kinase Cdr2): cdr2delta (deletion, microscopy) PMID:9843577
- chs1 (chitin synthase I): chs1delta (deletion, microscopy) PMID:10632879
- dni1 (tetraspan protein, claudin Dni1): dni1delta (deletion, microscopy) PMID:19627505
- fkh2 (DNA-binding forkhead transcription factor Fkh2): fkh2-T314A,S462A,S481A (amino_acid_mutation, Not assayed or wild type, cell growth assay) PMID:18059475
- fsc1 (fasciclin domain protein Fsc1): fsc1delta (deletion, microscopy) PMID:24727291
- lcf2 (long-chain-fatty-acid-CoA ligase): lcf2delta (deletion, microscopy) PMID:24727291
- mam3 (cell surface adhesion protein for conjugation Mam3): mam3delta (deletion, microscopy) PMID:24727291
- mcl1 (DNA polymerase alpha accessory factor Mcl1): mcl1delta (deletion, microscopy) PMID:24727291
- mei3 (meiosis inducing protein Mei3;protein Mei3): mei3delta (deletion, microscopy) PMID:30089908
- mfr1 (ubiquitin ligase Mfr1): mfr1delta (deletion, Other) PMID:11493649
- mok11 (cell wall alpha-1,3-glucan synthase Mok11): mok11delta (deletion, microscopy) PMID:16420355
- mok12 (spore wall alpha-1,3-glucan synthase Mok12): mok12delta (deletion, microscopy) PMID:16420355
- mok13 (cell wall alpha-1,3-glucan synthase Mok13): mok13delta (deletion, microscopy) PMID:16420355
- mok14 (spore wall alpha-1,4-glucan synthase, meiotic Mok14): mok14delta (deletion, microscopy) PMID:16420355
- pat1 (serine/threonine protein kinase Ran1/Pat1): pat1-NES (fusion_or_chimera, Not assayed or wild type, microscopy) PMID:41298081
- php3 (CCAAT-binding factor complex subunit Php3): php3delta (deletion, microscopy) PMID:24727291
- php5 (CCAAT-binding factor complex histone fold subunit Php5): php5delta (deletion, microscopy) PMID:24727291
- rik1 (CLRC ubiquitin ligase complex WD repeat protein Rik1): rik1delta (deletion, microscopy) PMID:24727291
- spo12 (Spo12 family nuclear protein): spo12delta (deletion, cell growth assay) PMID:11085271
- spo15 (mitotic and meiotic spindle pole body protein, gamma tubulin complex linker-related Spo15): spo15::ura4+ (disruption, Not assayed or wild type, microscopy) PMID:10639340
- tea1 (cell end marker Tea1): tea1delta (deletion, microscopy) PMID:11950884
- thi5 (DNA-binding transcription factor Thi5): thi5delta (deletion, microscopy) PMID:16874521

Further genes annotated to more specific terms (1):
- map4 (agglutination protein Map4)
